Organism: Homo sapiens
Source: DisGeNET, all sources
Class: Disease or Syndrome

Score 0.3 or more (4):
- GBA1 (glucosylceramidase beta 1)
- SNCA (synuclein alpha)
- CHIT1 (chitinase 1)
- ACE (angiotensin I converting enzyme)

Score below 0.1, mostly text-mined (2):
GBA1LP, EPO

Disease: Gaucher Disease, Type 2 (disorder)
UMLS: C0268250
